Disease: pontocerebellar hypoplasia type 9
Species: Caenorhabditis elegans
Database: Alliance of Genome Resources disease annotations
Description: A pontocerebellar hypoplasia that is characterized by progressive microcephaly, spasticity, seizure and brain atrophy, has material basis in autosomal recessive inheritance of mutation in the AMPD2 gene.
Identifier: DOID:0060278
Synonyms: PCH9
Parent terms: is a pontocerebellar hypoplasia
Evidence codes: IEA electronic annotation

Associated genes (1):
- ampd-1 (AMP deaminase): implicated via orthology, IEA based on AMPD2 (Hsa)
